antiproliferative
Homo sapiens, Harmonizome dataset GeneRIF Biological Term Annotations

Set type: biological term
Association: gene-biological term associations from literature-supported statements describing functions of genes
Measurement: association by literature curation

Genes (245):
CDKN2B, CCNG2, CHRNA7, KCNH1, TRPM7, CAV2, BGN, PKD1, SSTR2, AR, IFNL2, IFNAR1, DUSP1, CDKN1B, CYTH1, AURKB, MYC, BMP2, GBP1, BHLHE40, ESR2, NES, CEBPB, SKP2, RFPL1,
DDIT4, PARP1, HMOX1, ERBB2, CLDN4, PPARG, MAPK8, HIF1A, IFNLR1, SPHK1, CYP27B1, SKIL, MMP2, CHFR, SOCS1, PRKG2, PIAS3, CHKA, SERPINE1, BIRC5, EGFR, CNR2, CCN2, SP1, NR3C1,
SOD2, BMP4, FGFR1, IFNA2, TBX3, RB1, FZD8, LEP, JUND, TXN, MIR20A, KISS1, PTH1R, MECOM, CASP7, PLD1, BCL6, PTEN, UBQLN1, PTPN6, TSPYL2, SAT1, CYP1A1, CR2, CLU,
EEF1A2, IFN1@, OGDHL, SMAD2, EPHB2, MMP9, SSTR5, ANGPT1, CDKN1A, VDR, APOE, NFATC2, NF2, MIR503, HDAC1, NOS1, BCL2L11, CDKN2A, TERT, SPRY2, CCKBR, IGFBP3, ZFP36, TRIM22, TNFRSF10B,
MIR1-1, STAT3, ESR1, NKX3-1, TNFRSF10A, DCN, IRF1, TOB1, CYP1B1, PCSK6, GH1, PRKAA1, CRABP2, RUNX1T1, IFNB1, IL6, ORAI1, MIR24-1, CDK4, TRIM21, BCL2, JUN, IGF1R, ALOX12, CD33,
BTG1, NCOR2, SLC7A5, WNT3A, IFNG, MAPK3, MIR424, SRC, EGLN3, BMPR2, CEBPA, MCL1, TFCP2, SMAD1, FANCF, SEC14L2, LTF, PPARA, ASAH1, ABCB1, TIMP2, PCDH17, TP53, GNRHR, ID1,
FOXL2, MTOR, CKAP4, CYP1A2, CNOT7, CTNNB1, ID3, CDC25C, DLC1, HGF, PGR, MDM4, PRKCB, FOXO1, TGFB1, NDRG1, GALNT2, HIPK2, GSTP1, SMAD3, ARF1, CYP24A1, MAPK1, ALOX15, EIF5A,
NRG1, ETV3, EGF, STAT1, THRB, PARP9, HPGD, IL27, HEPACAM, MST1, ACE2, FOS, GNRH1, SMOX, CASP3, CCND1, ADIPOQ, KDR, BTG2, F2R, E2F1, IFNL1, MIR124-1, NAP1L1, TOB2,
RAPGEF3, PLA2G7, UMPS, VIP, IFNA1, AKT1, MIR208A, BCL2L1, AKR1C3, OAS1, ARRB2, HLA-C, MIR133B, KRAS, DLX4, ALOX5, RUNX1, EZH2, NFKB1, ACVR1C, TNFAIP3, MET, ATM, HSD11B2, MAPK14,
TGFBR2, RBM5, IFNAR2, USP18, MDM2, CXCR4, PDGFB, MPL, GHRH, ADM, CAV1, IGFBP6, CNOT8, MIR106B, MEN1, MIR17, ABCG2, FHIT, ALDH1L1, IRF9
